Organism: Homo sapiens
Source: ChEA3 tissue library, endocrine glands
Content: genes co-expressed with the factor in samples of this tissue

Co-expressed genes (300):
TMT1A, SORBS2, GALNT17, AXIN2, NFIA, TIMP3, STXBP5L, TPO, LPCAT2, FCGBP, GLUL, CYBRD1, TNS1, ID4, TRIM2, ANGPTL1, CD24, ELMO1, SCUBE3, SBF1, DIO2, FOXE1, CREB3L2, DEPTOR, SLC1A1,
WDR72, CSGALNACT1, ADD3, COL23A1, TSHR, TG, ALDH1A1, POLI, HSD17B4, SEMA3D, HIRA, KCNQ1, PRR15L, FAM53B, CTD-2182N23.1, ABLIM1, GNA14, MATN2, ZMAT4, IYD, SNED1, KY, KIT, BCL2, ARHGAP6,
STARD13, PDE8B, PARM1, PLSCR4, RAPH1, SLC26A4, EPB41L4B, PRDM11, BMP8B, IPCEF1, CDH16, LIPG, ID1, SLC20A2, PWWP3B, CCDC85A, CDON, KDM4B, SNTB1, AQP4, FZD1, PRDM16, SNTA1, SLC26A7, RIOX2,
MTCH1, C16orf89, TNFRSF11B, SDC2, C2CD5, SCN4B, PNPO, WBP1L, PRKX, RP11-529A4.4, ASAH1, BMP8A, NEBL, SESN3, EDN3, AR, LGI3, FAM167A, KDM1B, AHCYL2, FOCAD, PLEKHH1, SASH1, KLHL22, AC009237.17,
AC009238.7, IRF2BP2, USP20, CDH5, OXCT2, KDR, CACNA2D1, APBB2, SLCO2A1, PARP8, IRS4, SNX4, ATOH8, SETBP1, PTPRS, SLC38A10, SLC25A42, NT5C2, CD302, CUX2, GRAMD4, WWOX, GALNT18, ISM1, ZMIZ1,
RAP1GAP, A2M, IVD, PFKFB2, DPY19L2, GOLGA8N, SLC4A4, STAT5B, CLCNKB, NDFIP1, TRMT9B, IFT140, BMP7, SPARCL1, GLT8D2, TMEM50B, CPQ, SPATA20, ST3GAL1, SORT1, FBXL5, FAAH, RCBTB2, BMPR1A, LRIG1,
NPNT, RRBP1, MAGI1, MBTPS1, DLG2, CLN5, RBM47, LRP1B, WSCD2, TNS3, SMAD4, FGFR2, PLPP1, KLF13, SLC5A8, STX12, OGDHL, PAX8, TSHZ3, HHAT, MGAT1, ADGRA3, CAMK1D, GJD3, HHEX,
TXNDC11, ASAP3, SMOC2, KLK15, EPHA3, CGNL1, SPTLC3, FMOD, SYTL3, PPP6R2, SMAD9, ADGRV1, USP54, BNIP3P18, SETD3, DCN, SMAD6, PRKCQ, KCTD8, MMP15, CABIN1, LRRC2, CRY2, NTRK2, TFF3,
TFCP2L1, ERO1B, COL4A4, PRAG1, CRELD2, GRIK4, PTPN4, TPST2, MRTFB, ARHGAP31, SGCD, TMEM164, HYOU1, HSD17B3, GPER1, TMEM123, TMEM248, ABCA8, GTF3C1, IRS1, H6PD, MVB12B, GPX3, TMEM129, FYCO1,
TBX3, TEX2, REEP5, UBTFL5, FGD6, ZNF804B, B3GNT9, RALGAPA2, LIFR, PLA2R1, MMRN2, AKT2, ITPR1, RREB1, PDIA3, TPMT, LRP8, ALKBH5, TOM1L2, COL18A1, TAPBPL, RYR2, HTR1E, UBTF, PEBP1,
IGIP, IGFBPL1, TXNL1, SLC39A11, AIF1L, WASF3, FLT4, RANBP3L, HGD, IP6K3, ANKS1A, SYNDIG1, MCCC2, HECTD4, MTARC1, MGP, NR3C2, CPE, CELSR2, LRRC75B, ACE2, AP000857.2, ESAM, DIO1, SLC44A1,
PHKB, ID3, OXCT2P1, OR6R1P, AKAP1, FAM8A1, TNRC18, PTPRB, ZNF219, HSP90B1, BLTP1, CACNA1I, PKHD1L1, KCNK2, DOCK1, ZFYVE9, MPPED2, TDRD5, SUCNR1, PTPN9, LRP2, ZFP36L2, ALDH9A1, MAOA, CLIC3

Transcription factor: HLF (HLF transcription factor, PAR bZIP family member)
